Organism: Homo sapiens
Source: Enrichr library GO Molecular Function 2026
Set type: genes annotated to a Gene Ontology molecular function
Resource: http://www.geneontology.org/

Genes (9):
- CYSLTR1 (cysteinyl leukotriene receptor 1)
- GALR1 (galanin receptor 1)
- CYSLTR2 (cysteinyl leukotriene receptor 2)
- MCHR2 (melanin concentrating hormone receptor 2)
- GAL (galanin and GMAP prepropeptide)
- RXFP3 (relaxin family peptide receptor 3)
- RXFP4 (relaxin family peptide/INSL5 receptor 4)
- GALR2 (galanin receptor 2)
- GALR3 (galanin receptor 3)

Gene list: Galanin Receptor Activity (GO:0004966)
